cytoneme
Drosophila melanogaster, Gene Ontology annotations

A long, thin, polarized cell projection that contains actin and can extend for distances many times the diameter of the cell. Cytonemes represent extensions of cell cytoplasm and typically have a diameter of approximately 0.2um.

Identifier: GO:0035230
Synonyms: membrane nanotube
Parent terms: is a plasma membrane bounded cell projection
Aspect: cellular component
Evidence codes: IDA direct assay

Genes annotated directly (12):
- bnl (branchless): colocalizes with, IDA PMID:30328809
- boi (brother of ihog): located in, IDA PMID:23276604
- btl (breathless): colocalizes with, IDA PMID:21493861; IDA PMID:24385607 | located in, IDA PMID:30328809
- caps (capricious): colocalizes with, IDA PMID:24385607
- dia (diaphanous): colocalizes with, IDA PMID:24385607
- disp (dispatched): located in, IDA PMID:24121526
- dlp (dally-like): located in, IDA PMID:24121526
- dpp (decapentaplegic): colocalizes with, IDA PMID:24385607; IDA PMID:31568500
- Egfr (Epidermal growth factor receptor): colocalizes with, IDA PMID:21493861
- ihog (interference hedgehog): located in, IDA PMID:23276604; IDA PMID:28825565
- Nrg (Neuroglian): colocalizes with, IDA PMID:24385607
- tkv (thickveins): colocalizes with, IDA PMID:21493861; IDA PMID:24385607
